absent secondary ovarian follicles
Mus musculus, Mouse Genome Informatics, Mammalian Phenotype annotations of single-gene genotypes

absence of the maturing ovarian follicle that has two or more layers of granulosa cells but lacks antra

Identifier: MP:0031382
Synonyms: absent folliculus ovaricus secondarius; absent pre-antral follicles; absent preantral follicles
Parent terms: is a decreased secondary ovarian follicle number

Genes whose perturbation gives this phenotype (2):
- Foxl2 (forkhead box L2): Foxl2<tm1Tre>/Foxl2<tm1Tre> PMID:14736745
- Nobox (NOBOX oogenesis homeobox): Nobox<tm1Rajk>/Nobox<tm1Rajk> PMID:15326356
